# Zinc deficiency

Organism: Homo sapiens
Source: DisGeNET, all sources
Class: Disease or Syndrome

Score 0.1 to 0.3 (2):
SLC39A13 IGF1

Score below 0.1, mostly text-mined (88):
IL6, SLC39A4, TEX11, SLC30A2, SLC39A2, ZNF569, SHOC1, SOD1, TGFB1, SHANK2, SHANK3, MIR31, ACTB, ALB, BDNF, VPS51, CD40LG, CDH13, CRK, MAPK14, CYBB, FBL, FOS, FOSB, GABPA,
GAPDH, GATA3, GPR39, HIF1A, HMBS, HMOX1, HSPA1A, HSPA1B, HSPA2, IGFALS, IL4, IL17A, PDX1, JUN, JUNB, JUND, MBP, MPO, MT2A, NEDD9, NFE2L2, NFKB1, NOS3, NPC1, OGG1,
PAX4, MAPK1, MAPK3, RELA, RPE, S100A8, S100A9, SCD, STAT1, SYT1, TFRC, TOP2B, TP53, SLC30A3, SLC30A4, AIMP2, BCL10, SKAP2, SOCS6, ADIPOQ, GRAP2, PARP2, AHSA1, RNF19A, POLDIP2,
SETD2, HSD17B7, IL23A, CTNNBL1, SCYL1, SEMA6A, SLC39A8, CARD9, GORASP1, WNK1, COMMD1, MIR143, MIR21

UMLS: C0235950
